Organism: Homo sapiens
Source: Harmonizome dataset Reactome Pathways 2014
Set type: pathway

Genes (54):
ADCY1, ADCY2, ADCY3, ADCY4, ADCY5, ADCY6, ADCY7, ADCY8, ADCY9, CALM1, CAMK4, CREB1, FGF1, FGF10, FGF16, FGF17, FGF18, FGF19, FGF2, FGF20, FGF22, FGF23, FGF3, FGF4, FGF5,
FGF6, FGF7, FGF8, FGF9, FGFR1, FGFR2, FGFR3, FGFR4, GRK2, ITPR1, ITPR2, ITPR3, KL, KLB, PDE1A, PDE1B, PDE1C, PLCG1, PRKACA, PRKACB, PRKACG, PRKAR1A, PRKAR1B, PRKAR2A, PRKAR2B,
PRKCA, PRKCD, PRKCE, PRKCG

Gene set: Phospholipase C-mediated cascade
